Organism: Mus musculus
Source: MSigDB 2026.2.Mm, GO biological process

Members (16):
- Bmp2 (bone morphogenetic protein 2)
- Id2 (inhibitor of DNA binding 2)
- Hes1 (hes family bHLH transcription factor 1)
- Notch1 (notch 1)
- Clec16a (C-type lectin domain family 16, member A)
- Il6st (interleukin 6 signal transducer)
- Actr3 (ARP3 actin-related protein 3)
- Il1b (interleukin 1 beta)
- Clcf1 (cardiotrophin-like cytokine factor 1)
- Bin1 (bridging integrator 1)
- Serpine2 (serine (or cysteine) peptidase inhibitor, clade E, member 2)
- Mag (myelin-associated glycoprotein)
- Ttbk1 (tau tubulin kinase 1)
- Prpf19 (pre-mRNA processing factor 19)
- Lif (leukemia inhibitory factor)
- Csf1r (colony stimulating factor 1 receptor)

Gene list: GOBP_POSITIVE_REGULATION_OF_ASTROCYTE_DIFFERENTIATION
positive regulation of astrocyte differentiation
Exact source: GO:0048711
